# PMC6744561-41467 2019 12125 MOESM8 ESM.xlsx-SEs Gained In MCF10DCIS-TCF7 Ce-Closest Gene TCF7

Organism: Homo sapiens
Source: Enrichr library Rummagene transcription factors
Set type: gene sets mined from supplementary tables of open-access papers
Resource: https://rummagene.com/

Genes (114):
- ACBD6 (acyl-CoA binding domain containing 6)
- ACOT7 (acyl-CoA thioesterase 7)
- ACSF2 (acyl-CoA synthetase family member 2)
- APP (amyloid beta precursor protein)
- ATL2 (atlastin GTPase 2)
- ATP1A1 (ATPase Na+/K+ transporting subunit alpha 1)
- BAIAP2 (BAR/IMD domain containing adaptor protein 2)
- BCL11A (BCL11 transcription factor A)
- BCL2L13 (BCL2 like 13)
- BDH1 (3-hydroxybutyrate dehydrogenase 1)
- BICRA (BRD4 interacting chromatin remodeling complex associated protein)
- BRD4 (bromodomain containing 4)
- CAVIN2 (caveolae associated protein 2)
- CCDC88C (coiled-coil and HOOK domain protein 88C)
- CCNY (cyclin Y)
- CDC42BPG (CDC42 binding protein kinase gamma)
- CDK6 (cyclin dependent kinase 6)
- CDKN2C (cyclin dependent kinase inhibitor 2C)
- CMIP (c-Maf inducing protein)
- COA6 (cytochrome c oxidase assembly factor 6)
- CRADD (CARD and death domain containing adaptor protein)
- CSTA (cystatin A)
- CYP1B1 (cytochrome P450 family 1 subfamily B member 1)
- CYP24A1 (cytochrome P450 family 24 subfamily A member 1)
- CYTH1 (cytohesin 1)
- DDX42 (DEAD-box helicase 42)
- DTNBP1 (dystrobrevin binding protein 1)
- EEF2K (eukaryotic elongation factor 2 kinase)
- ELOB (elongin B)
- ESRRG (estrogen related receptor gamma)
- FOXK2 (forkhead box K2)
- FOXO3 (forkhead box O3)
- FRMD4B (FERM domain containing 4B)
- FTO (FTO alpha-ketoglutarate dependent dioxygenase)
- GRAMD2B (GRAM domain containing 2B)
- GSR (glutathione-disulfide reductase)
- HIF1A (hypoxia inducible factor 1 subunit alpha)
- HSP90AA1 (heat shock protein 90 alpha family class A member 1)
- HSP90AA4P (heat shock protein 90 alpha family class A member 4, pseudogene)
- HSPA9 (heat shock protein family A (Hsp70) member 9)
- IRF2 (interferon regulatory factor 2)
- JPT1 (Jupiter microtubule associated homolog 1)
- KAZALD1 (Kazal type serine peptidase inhibitor domain 1)
- KNSTRN (kinetochore localized astrin (SPAG5) binding protein)
- KRT15 (keratin 15)
- LGALS3BP (galectin 3 binding protein)
- LMOD3 (leiomodin 3)
- MAPK4 (mitogen-activated protein kinase 4)
- MDM2 (MDM2 proto-oncogene)
- MLXIP (MLX interacting protein)
- MPZL1 (myelin protein zero like 1)
- MSGN1 (mesogenin 1)
- MSL2 (MSL complex subunit 2)
- MTHFD1L (methylenetetrahydrofolate dehydrogenase (NADP+ dependent) 1 like)
- MTMR2 (myotubularin related protein 2)
- MYLK (myosin light chain kinase)
- MYOZ2 (myozenin 2)
- NAP1L4 (nucleosome assembly protein 1 like 4)
- NDFIP2 (Nedd4 family interacting protein 2)
- NR1D1 (nuclear receptor subfamily 1 group D member 1)
- NT5DC3 (5'-nucleotidase domain containing 3)
- PDE4B (phosphodiesterase 4B)
- PDE4D (phosphodiesterase 4D)
- PGPEP1L (pyroglutamyl-peptidase I like)
- PLAU (plasminogen activator, urokinase)
- PLIN2 (perilipin 2)
- PNPT1 (polyribonucleotide nucleotidyltransferase 1)
- PPARGC1B (PPARG coactivator 1 beta)
- PPL (periplakin)
- PPP3CA (protein phosphatase 3 catalytic subunit alpha)
- PRKAG2 (protein kinase AMP-activated non-catalytic subunit gamma 2)
- PSME4 (proteasome activator subunit 4)
- PTMA (prothymosin alpha)
- PTP4A1 (protein tyrosine phosphatase 4A1)
- RAB4A (RAB4A, member RAS oncogene family)
- RAP2B (RAP2B, member of RAS oncogene family)
- RBMS1 (RNA binding motif single stranded interacting protein 1)
- RCSD1 (RCSD domain containing 1)
- REEP3 (receptor accessory protein 3)
- RFX3 (regulatory factor X3)
- RIPOR2 (RHO family interacting cell polarization regulator 2)
- ROCK2 (Rho associated coiled-coil containing protein kinase 2)
- ROR1 (ROR family WNT receptor 1)
- RPL37A (ribosomal protein L37a)
- RPL37AP8 (ribosomal protein L37a pseudogene 8)
- RTN4 (reticulon 4)
- SAT1 (spermidine/spermine N1-acetyltransferase 1)
- SIK1 (salt inducible kinase 1)
- SLC16A5 (solute carrier family 16 member 5)
- SLC25A25 (solute carrier family 25 member 25)
- SMAD2 (SMAD family member 2)
- SMIM3 (small integral membrane protein 3)
- SYNE2 (spectrin repeat containing nuclear envelope protein 2)
- TBL1XR1 (TBL1X/Y related 1)
- TCF7 (transcription factor 7)
- TEAD1 (TEA domain transcription factor 1)
- TET3 (tet methylcytosine dioxygenase 3)
- TEX2 (testis expressed 2)
- THADA (THADA armadillo repeat containing)
- TMTC1 (transmembrane O-mannosyltransferase targeting cadherins 1)
- TOB1 (transducer of ERBB2, 1)
- TOM1L2 (target of myb1 like 2 membrane trafficking protein)
- TRA2B (transformer 2 beta homolog)
- TRAK1 (trafficking kinesin protein 1)
- TSC22D3 (TSC22 domain family member 3)
- UNK (unk zinc finger)
- USP39 (ubiquitin specific peptidase 39)
- USP4 (ubiquitin specific peptidase 4)
- WDSUB1 (WD repeat, sterile alpha motif and U-box domain containing 1)
- YWHAQ (tyrosine 3-monooxygenase/tryptophan 5-monooxygenase activation protein theta)
- ZBTB16 (zinc finger and BTB domain containing 16)
- ZNF267 (zinc finger protein 267)
- ZNF836 (zinc finger protein 836)
- ZNF841 (zinc finger protein 841)

Study: PMC6744561
